Organism: Mus musculus
Source: MSigDB 2026.2.Mm, Mammalian Phenotype Ontology

Members (6):
- Pax6 (paired box 6)
- Six3 (sine oculis-related homeobox 3)
- Hhex (hematopoietically expressed homeobox)
- Otx2 (orthodenticle homeobox 2)
- Csk (c-src tyrosine kinase)
- Dkk1 (dickkopf WNT signaling pathway inhibitor 1)

Gene list: MP_ABSENT_NASAL_PLACODES
absence of the paired ectodermal placodes that come to lie in the bottom of the olfactory pits as the pits are deepened by the growth of the surrounding medial and lateral nasal processes; the nasal placode gives rise to the olfactory epithelium of the nose
Exact source: MP:0006293
